Organism: Homo sapiens
Source: Harmonizome dataset GO Biological Process Annotations 2025
Set type: biological process
Association: gene-biological process associations from curated gene annotations
Measurement: association by literature curation

Genes (8):
GFUS, GMDS, SLPI, TAC4, GMPPB, PMM2, GMPPA, PMM1

Gene list: GDP-mannose metabolic process
The chemical reactions and pathways involving GDP-mannose, a substance composed of mannose in glycosidic linkage with guanosine diphosphate. (Gene Ontology, GO_0019673)
Link: http://amigo.geneontology.org/amigo/term/GO:0019673
